Juvenile Neuronal Ceroid Lipofuscinosis
Homo sapiens, Enrichr library DisGeNET

Set type: genes associated with a disease
Resource: https://www.disgenet.org

Genes (28):
- ACLY (ATP citrate lyase)
- MFSD8 (major facilitator superfamily domain containing 8)
- TG (thyroglobulin)
- TPP1 (tripeptidyl peptidase 1)
- LAP (Laryngeal adductor paralysis)
- FXN (frataxin)
- NUCLEOLIN (nucleolin multifunctional protein)
- LAMP2 (lysosome associated membrane protein 2)
- HP (haptoglobin)
- CTSD (cathepsin D)
- ATP13A2 (ATPase cation transporting 13A2)
- NPPA (natriuretic peptide A)
- CLN5 (CLN5 lysosomal BMP synthase)
- HOOK1 (hook microtubule tethering protein 1)
- CLCN3 (Cl-/H+ antiporter 3)
- KCNIP3 (potassium voltage-gated channel interacting protein 3)
- BTN1A1 (butyrophilin subfamily 1 member A1)
- PPT1 (palmitoyl-protein thioesterase 1)
- ACP2 (acid phosphatase 2, lysosomal)
- GAD2 (glutamate decarboxylase 2)
- CLN3 (CLN3 lysosomal/endosomal transmembrane protein, battenin)
- CLCN6 (Cl-/H+ antiporter 6)
- CLN9 (ceroid-lipofuscinosis, neuronal 9)
- ATP5MC1 (ATP synthase membrane subunit c locus 1)
- SMN2 (survival of motor neuron 2, centromeric)
- CLN8 (CLN8 transmembrane ER and ERGIC protein)
- CLN6 (CLN6 transmembrane ER protein)
- IL1B (interleukin 1 beta)
